Disease: Atelis syndrome 2
Species: Homo sapiens
Database: GenCC gene-disease validity submissions
Identifier: MONDO:0859576

Genes (1):
- SMC5 (structural maintenance of chromosomes 5): moderate (autosomal recessive, Ambry Genetics); strong (autosomal recessive, Labcorp Genetics (formerly Invitae)) PMID:36333305 PMID:36627765; strong (autosomal recessive, PanelApp Australia) PMID:36333305; moderate (autosomal recessive, G2P) PMID:36333305
